# non-syndromic X-linked intellectual disability 58

Organism: Drosophila melanogaster
Source: Alliance of Genome Resources disease annotations
Evidence codes: IEA electronic annotation

A non-syndromic X-linked intellectual disability characterized by mild to moderate intellectual disability and no consistent dysmorphic features that has material basis in hemizygous mutation in the TSPAN7 gene on chromosome Xp11.4.

Associated genes (1):
- Tsp29Fb (Tetraspanin 29Fb): implicated via orthology, IEA based on TSPAN7 (Hsa)

Identifier: DOID:0112024
Synonyms: INTELLECTUAL DISABILITY, X-LINKED 58; MRX58; TSPAN7-RELATED CONDITION; XLID58; X-linked intellectual developmental disorder 58; X-linked mental retardation 58
Parent terms: is a non-syndromic X-linked intellectual disability; is a X-linked recessive disease
